GO term: negative regulation of cell adhesion
Species: Drosophila melanogaster
Database: Gene Ontology annotations
Description: Any process that stops, prevents, or reduces the frequency, rate or extent of cell adhesion.
Identifier: GO:0007162
Synonyms: down regulation of cell adhesion; down-regulation of cell adhesion; downregulation of cell adhesion
Parent terms: is a regulation of cell adhesion; is a negative regulation of cellular process
Regulates: negatively regulates cell adhesion
Child terms with annotated genes: negative regulation of cell-cell adhesion (15)
Aspect: biological process
Evidence codes: IBA biological aspect of ancestor

Genes annotated directly (1):
- PlexB (Plexin B): involved in, IBA

Further genes annotated to more specific terms (15):
Lkb1, arm, par-1, hh, Lar, rk, baz, disco-r, Timp, pygo, N, Burs, aop, CG5554, aos
